Organism: Saccharomyces cerevisiae
Source: YeastEnrichr library GO Molecular Function 2018
Set type: genes annotated to a Gene Ontology molecular function

Genes (119):
AKL1, ALK1, ALK2, ARK1, ATG1, BCK1, BUD32, CAF120, CAK1, CBK1, CDC15, CDC28, CDC7, CHK1, CKA1, CKA2, CLA4, CMK1, CMK2, CTK1, DBF2, DBF20, DUN1, ELM1, ENV7,
FPK1, FRK1, GAL83, GCN2, GIN4, HAL5, HRK1, HRR25, HSL1, HYM1, IKS1, IME2, IPL1, IRE1, ISR1, KCC4, KDX1, KIC1, KIN1, KIN2, KIN28, KIN4, KIN82, KKQ8, KNS1,
KSP1, MCK1, MEK1, MKK1, MKK2, MPS1, MRK1, NNK1, NPR1, PBS2, PHO85, PKC1, PKH1, PKH2, PKH3, PRK1, PRR2, PSK1, PSK2, PTK1, PTK2, RAD3, RAD53, RCK1, RCK2,
RIM11, RIM15, RTK1, SAK1, SAT4, SCH9, SGV1, SIP1, SIP2, SKG3, SKM1, SKS1, SKY1, SLT2, SNF1, SNF4, SPS1, SSK2, SSK22, SSL2, SSN3, STE11, STE20, STE7, SWE1,
TDA1, TEL1, TFB1, TFB2, TFB4, TOR1, TOR2, TOS3, VHS1, VPS15, YAK1, YCK1, YCK2, YCK3, YGK3, YPK1, YPK2, YPK3, YPL150W

Gene set: protein serine/threonine kinase activity (GO:0004674)
